oenocyte differentiation (GO:0001742)
Drosophila melanogaster, FlyEnrichr library GO Biological Process 2018

Set type: genes annotated to a Gene Ontology biological process

Genes (11):
- ato (atonal)
- rho (rhomboid)
- Egfr (Epidermal growth factor receptor)
- spi (spitz)
- hth (homothorax)
- crn (crooked neck)
- salm (spalt major)
- how (held out wings)
- pnt (pointed)
- exd (extradenticle)
- abd-A (abdominal A)
